microRNA set: positive regulation of spermidine biosynthetic process (GO:1901307)
Species: Homo sapiens
Database: miEAA, GO Annotations indirect mature

microRNAs (31):
hsa-miR-1234-3p, hsa-miR-1245a, hsa-miR-136-3p, hsa-miR-143-5p, hsa-miR-1470, hsa-miR-378a-5p, hsa-miR-4287, hsa-miR-4317, hsa-miR-4421, hsa-miR-4469, hsa-miR-4503, hsa-miR-4667-3p, hsa-miR-4685-3p, hsa-miR-4695-5p, hsa-miR-4713-5p, hsa-miR-548c-3p, hsa-miR-564, hsa-miR-5693, hsa-miR-5699-3p, hsa-miR-629-3p, hsa-miR-6499-3p, hsa-miR-6513-3p, hsa-miR-6778-3p, hsa-miR-6790-3p, hsa-miR-6792-5p,
hsa-miR-6821-3p, hsa-miR-6867-3p, hsa-miR-7107-5p, hsa-miR-7113-3p, hsa-miR-8079, hsa-miR-891a-3p
